Gene set: GOBP_REGULATION_OF_MUSCLE_TISSUE_DEVELOPMENT
Species: Homo sapiens
Database: MSigDB 2026.2.Hs, GO biological process
Description: regulation of muscle tissue development
Exact source: GO:1901861

Members (28):
- SOX15 (SRY-box transcription factor 15)
- MYF5 (myogenic factor 5)
- IGF2 (insulin like growth factor 2)
- FGF3 (fibroblast growth factor 3)
- FGF8 (fibroblast growth factor 8)
- LMOD3 (leiomodin 3)
- JPH2 (junctophilin 2)
- USP19 (ubiquitin specific peptidase 19)
- MEGF10 (multiple EGF like domains 10)
- TGFB1 (transforming growth factor beta 1)
- SHOX2 (SHOX homeobox 2)
- MRTFB (myocardin related transcription factor B)
- TWIST1 (twist family bHLH transcription factor 1)
- IGFBP5 (insulin like growth factor binding protein 5)
- MYOD1 (myogenic differentiation 1)
- MYF6 (myogenic factor 6)
- TNN (tenascin N)
- DLL1 (delta like canonical Notch ligand 1)
- MTPN (myotrophin)
- NACA (nascent polypeptide associated complex subunit alpha)
- RPL3L (ribosomal protein L3 like)
- BMP4 (bone morphogenetic protein 4)
- ACTN3 (actinin alpha 3)
- CTNNB1 (catenin beta 1)
- MEF2C (myocyte enhancer factor 2C)
- SIRT2 (sirtuin 2)
- WNT3A (Wnt family member 3A)
- MYOG (myogenin)
